IFI44L (Homo sapiens): relations recorded in curated interaction databases

IFI44L interacts with BAG5 (IntAct/BioGRID) [PMID 30833792]; CALML5 (IntAct/BioGRID) [PMID 30833792]; DDX17 (HPRD) [PMID 15848144]; DDX23 (HPRD) [PMID 15848144]; DDX5 (HPRD) [PMID 15848144]; DHX9 (HPRD) [PMID 15848144]; EFTUD2 (HPRD) [PMID 15848144]; ELAVL1 (HPRD) [PMID 15848144]; FBL (HPRD) [PMID 15848144]; H1-10 (HPRD) [PMID 15848144]; H1-2 (HPRD) [PMID 15848144]; HNRNPA1 (HPRD) [PMID 15848144]; HNRNPA2B1 (HPRD) [PMID 15848144]; HNRNPA3 (HPRD) [PMID 15848144]; HNRNPC (HPRD) [PMID 15848144]; HNRNPK (HPRD) [PMID 15848144]; HNRNPL (HPRD) [PMID 15848144]; HNRNPR (HPRD) [PMID 15848144]; HNRNPU (HPRD) [PMID 15848144]; HSPE1 (IntAct) [PMID 30833792]; IFNA21 (IntAct/BioGRID) [PMID 28514442, 33961781]; IFNA5 (BioGRID) [PMID 26186194]; LDHA (IntAct/BioGRID) [PMID 30833792]; LHX2 (IntAct/BioGRID) [PMID 30833792]; LYZ (IntAct/BioGRID) [PMID 30833792].
IFI44L interacts with MDH1 (IntAct/BioGRID) [PMID 30833792]; MKI67 (HPRD) [PMID 15848144]; NCL (HPRD) [PMID 15848144]; NOLC1 (HPRD) [PMID 15848144]; NONO (HPRD) [PMID 15848144]; NOP2 (HPRD) [PMID 15848144]; NPM1 (HPRD) [PMID 15848144]; PARP1 (HPRD) [PMID 15848144]; PIAS1 (HPRD) [PMID 15848144]; PRKDC (HPRD) [PMID 15848144]; PRPF8 (HPRD) [PMID 15848144]; PSMA1 (IntAct/BioGRID) [PMID 30833792]; PSMD10 (BioGRID) [PMID 30833792]; RAB3GAP1 (IntAct/BioGRID) [PMID 30833792]; SF3B1 (HPRD) [PMID 15848144]; SF3B3 (HPRD) [PMID 15848144]; SFPQ (HPRD) [PMID 15848144]; SNRNP200 (HPRD) [PMID 15848144]; SNRPA1 (HPRD) [PMID 15848144]; SRSF1 (HPRD) [PMID 15848144]; TCOF1 (HPRD) [PMID 15848144]; TOP1 (HPRD) [PMID 15848144]; TOP2A (HPRD) [PMID 15848144].